microRNA set: ESRP2
Species: Homo sapiens
Database: miEAA, NPInter mature

microRNAs (14):
hsa-miR-125b-5p, hsa-miR-2115-3p, hsa-miR-24-2-5p, hsa-miR-3202, hsa-miR-365a-3p, hsa-miR-4270, hsa-miR-450b-3p, hsa-miR-485-3p, hsa-miR-505-3p, hsa-miR-617, hsa-miR-629-3p, hsa-miR-665, hsa-miR-769-3p, hsa-miR-98-5p
